ZBTB14 (zinc finger and BTB domain containing 14)
Homo sapiens, ChEA3 tissue library, lymphatic

Content: genes co-expressed with the factor in samples of this tissue

Co-expressed genes (300):
NSMAF, ERCC5, TRAV29DV5, WIPF1, ANKHD1, FNBP4, ETS1, GPBP1, EPB41, THAP12, P2RY10, ZNF548, PRPF3, IKZF1, THOC1, PPP2R5C, PPP4R3A, CDKN1B, TRAV12-3, SF3B1, MTERF4, IRAK4, CELF1, TRAV12-1, ZBTB11,
SLAIN1, CLK1, CNOT6L, PRPF38B, INTS6L, DCAF17, CLK4, YTHDC1, MSL3, PHF12, RSRC2, TRAF1, ZNF184, ELF1, HNRNPDL, MAGEE1, ZDHHC2, TRAV39, CXCR4, PRPF39, SART3, RBM27, FCMR, TRAV10, CCDC66,
MARCHF9, SFMBT1, CLEC2D, SAFB2, RSBN1, TRAV8-1, TXLNG, TRAV17, CEP95, TRBV29-1, CD5, LAX1, EEIG1, EVI2A, SECISBP2, KAT2B, TRAV36DV7, FCHSD1, OXSR1, OFD1, VAMP4, HPS4, TNFSF8, MSL2, ZNF101,
TRAV24, EMB, ANKRD13A, STAT5A, IKZF5, GGA3, SFI1, KDM3B, RBM39, WDR82, RNF220, TRAV19, FAM107B, TRAV6, PPWD1, BAZ1A, RASA3, RP11-213G2.3, CXorf65, GPRASP1, ZFP62, CBX3P2, PTPRC, MTMR1, ERMN,
ZC3H11A, RBM25, AKAP8, GOLGA2P5, TRAV14DV4, ZNF317, CYTH1, ZBTB25, ZNF266, TRBV24-1, MIS12, DEF6, KDM2A, TRAV38-2DV8, ZNF700, HNRNPH1, CD28, ARHGAP25, DDX6, SIDT1, CD6, QRICH1, BICDL1, BTN3A1, SRSF11,
CCNT2, SPOCK2, CEP120, ENO2, WDR33, MBTD1, MALT1, MRE11, DDX18, ZNF394, LEMD3, PIK3R1, ATP6V1G2, CASP8, MPHOSPH8, RHOH, CDC42SE2, AFTPH, CRYBG1, PBX4, ZNF202, TRAV3, RABEP1, MTRR, FBXO33,
WAC, STK17A, RPL30, EVI2B, KDM3A, ZNF852, PTCD3, ZBTB18, OMA1, PIP4K2A, CREBZF, SLC38A1, SELL, EPM2AIP1, CXorf38, TRAV23DV6, KHNYN, PDE7A, CCSER2, CBFB, IL10RA, DCAF16, RASAL3, ACIN1, ZNF224,
FYB1, ADAT2, RPS25, ARL4C, MEX3C, IL24, CNTRL, BTN3A3, RPL19, ZC3H12D, STX16-NPEPL1, FAM76B, NLRP1, RINL, TTC13, CAPRIN2, ZNF655, NGLY1, RNF19A, RPLP2, ATXN7, FAM13B, TMX4, RPL6, ARF6,
HPCAL4, ZNF182, DCAF5, TMEM131L, ENTPD4, GPCPD1, PCNX2, ITK, ZHX2, FYN, TRAT1, OGT, RUNX3, ANAPC4, TATDN2, ZNF775, PPP1R3E, PHF10, RAD21, EEF1G, CYLD, NKTR, PLEKHF2, FNBP1, RPS6,
PHF11, ZMAT1, HERPUD2, MARF1, FOXJ3, TAF4B, TRAV25, LINS1, CDR2, TIGIT, DENND1C, PCMTD2, PNISR, TARS3, JOSD1, MED23, TRAV18, PRP4K, TTC14, MAGOH2P, VN1R83P, C2CD5, MTRF1, PCF11, SLAMF6,
CGGBP1, USP24, RP11-797H7.1, EVL, UBP1, ICE2, TRAV38-1, ATG16L1, TRBV2, PDCD7, NOL8, BIRC3, FAM78A, MATR3, SARAF, CTCF, MAGEH1, JMJD7-PLA2G4B, GFI1, INTS8, MLLT6, ZNF507, PNMA3, ZNF740, PACS1,
SEPTIN6, RBM26, MYSM1, ANGEL2, RBM6, ZBTB1, PPP4R3B, ANO9, TAF7, USP7, TRAPPC10, PPM1B, PIANP, TRMO, VAV1, ICE1, OSBPL11, ZNF12, YPEL1, ATG14, CDV3, SP3, SCAF8, SLU7, TRAV2
